Ectorhinal area/Layer 6a
Mus musculus, Enrichr library Allen Brain Atlas

Set type: genes expressed above or below the brain average in a brain structure
Resource: http://www.brain-map.org/

Up-regulated or higher (301):
Dact2, Ankra2, Rxrb, Fbf1, Wwc2, Snrnp35, Cnnm3, Tut1, Thra, Ptcra, Rdh10, Agbl1, Myo9b, Eci2, Zc3h14, Aacs, Dcaf11, Osbpl10, Il1rapl2, Pawr, Cercam, ZNF648, Uimc1, C12ORF57, Lhx2,
Trpc4ap, Ralbp1, Barx2, Cd300lb, Tnpo3, Esrp1, Lyar, Hand1, Cand2, Obi1, Rxfp1, Mmadhc, Wdr33, Ntsr1, Jsrp1, Sowahb, Nr3c1, Lrrc32, Tfpt, Bmal2, Ssr4, Ess2, Thsd7b, Cav2, Maf1,
Ddx25, Ift27, Akirin1, Ptp4a2, Lima1, Prkx, Tmem9, Dnttip2, Plin2, Hif1a, Rell1, Sec16a, KIAA0101, Cytl1, Yju2, Spata24, Atp6v1e2, Sp4, Casp4, KIAA1462, Fcho2, Tbl1x, Ubiad1, Sec22a, Luzp2,
Cd1d1, Htr1a, Cdrt4, Fbxo41, Haus2, Cables1, Stmn4, Agbl4, Slc1a2, Srp54a, Lrfn4, Chac1, Kpna3, Polr1h, Lrit2, Tbc1d7, Gart, Rbm15b, L3mbtl3, Slc14a2, Srp14, Pex11a, Ankrd42, Parp14, Trps1,
Vps72, Ocrl, Tent2, Efhd2, Adcy8, Rtf1, Saa1, Osgin2, Snrnp27, Apbb1, Thap2, Tas1r1, Ubxn2b, Samd7, Rbfa, Cldn17, Gdf5, Glod4, Zfp655, Slc35a4, Cdk15, Msl3, Klf5, Wnt9a, Efhb,
Arid4b, Rhbdf1, Nme4, Scn11a, Cenph, Rundc3b, Elf2, Kel, Gng12, Slc10a7, Alg6, C16ORF92, Osbp, Myct1, Ager, Rab20, Uchl5, Cyb561d1, Aggf1, Exosc2, Chek1, Prpf38a, Ascc1, Ykt6, Pitx2,
Neil2, Arfip2, Nras, Yme1l1, Polr3h, Ddx42, Cobll1, Nos3, Arhgap26, Hgf, Satb1, Tbx4, Lrwd1, Ptges2, Polq, Eed, Cdh20, Irgq, Cdca2, Eeig1, Tmem247, Chsy3, Tnnt3, Stub1, Sfxn3,
ZNF717, Ccn1, Ryk, Ros1, Fgf1, Zfp428, Lix1, Zfp512, Brd9, Trpt1, Gpr21, Drc4, Ddx19a, Grpr, TCTE3, Ssh1, Sh3gl3, Xab2, Grm3, Cnpy4, Taf9, Llgl2, Or51i2, ZNF43, Casp7,
Plekhm1, Cd44, Fkrp, Macrod2, Gcc1, Abca6, C9ORF114, Irx6, Uncx, Ccdc39, Gpd2, Slc30a7, Dusp26, Cdt1, ZNF91, ZNF790, Pth2r, Cfap52, Wrap53, Trpv6, Jag2, Crls1, Usp10, Ahrr, Cdc14a,
Slc30a4, Zfp598, Wdsub1, Mdfic, Timm8b, Rp9, Spink5, Serp2, Dtwd1, Podnl1, Usp13, Glis1, P4ha3, Hnrnpul2, Hic1, Plaur, Adam17, Gosr1, Cldn9, Men1, ZNF274, Phf1, Eif2ak4, Rcsd1, Slc49a4,
Cth, Ints7, Rph3al, Lemd3, Strc, Dr1, Washc3, Zswim7, Eif2b4, Mindy4, Angpt1, Cdc25b, Crk, Zbtb33, Hs6st3, Aurkb, Astl, Ferd3l, Ca5b, Pik3r5, Otol1, Zfp560, Hsd17b6, Chek2, Bmp8a,
Stom, Rgs3, Gorasp1, Ppp6c, Nudt14, Sars2, Ftsj3, Rprd2, Zfp281, Yipf3, Gmip, Grm2, Baiap2l2, Fuca2, Ctsg, Mcm7, Trpc5, Ccl5, Dbt, Arhgap19, Adam7, Bnip3l, Prpf39, Insm2, Zfp524,
Ppp4r3b

Down-regulated or lower (300):
Aamp Abhd4 Acads Acadsb Accs Acmsd Actl7b Adam28 Adamdec1 Adamts10 Adamts6 Adat1 Ahsg Amacr Amdhd2 Amtn Amy2b Angel2 Ano1 Anxa9 Ap4m1 Apof Arhgap24 Armc7 Asb11
Atad5 Atp2c1 Axin1 Batf3 Bcs1l Birc3 Boll C10ORF11 C12ORF10 C14ORF37 C16ORF52 C1galt1 C1ORF234 C20ORF141 C3ORF52 C8ORF58 Cacna1c Calr3 Capn9 Ccdc127 Cd302 Cd5l Cd8b1 Cdkal1 Chpt1
Clca2 Clec14a Cmklr2 Cmpk1 Coq7 Csf2ra Ctnnal1 Cyp1b1 CYP2C18 Cyp2e1 Dclre1b Decr1 Det1 Dffa Dhfr Dhrs7c Dlec1 Dnajb4 Dnajc19 Dnm2 Dscc1 Dtd1 Dynlt2b Dynlt5 Ebp
Eif6 Enkur Enpep Fah FAM127A Fastkd3 Fbxo36 Fbxo5 Fbxo8 Fcamr Fgf20 Fibp Fkbp9 Foxi3 Fpgs Frrs1 Fxyd4 Glb1l Glo1 Golgb1 Golph3l Gp1ba Gpat3 Gpr101 Gpx7
Grm6 Gstcd Gstm4 Hddc2 Hdc Hhat Hydin Ier3ip1 Ift122 Ift52 Ift70b Il27ra Immp2l Impg2 Inpp5a Itih5 Jam2 Kctd9 KIAA0040 Kirrel2 Klhl32 Krt5 Kyat1 Lamp2 Ldlr
Lgals3 Liph Lmod2 LOC100129924 Lonp2 Lpo Lrig1 Lrrc20 Lrrc49 Ly6g6d Mael Ebf3 Marchf3 Mark4 Mepce Mettl21a Mfsd6l Mid1 Miox Mmel1 Mmp7 Morn3 Mpnd Ms4a7 Musk
Mycbpap Nanp Nans Napepld Nat1 NAT6 Ncoa4 Nek3 Nek5 Nfatc1 Nlrp3 Nrip2 Nup93 Oas3 Oc90 Or11h6 OR13C8 Or52h1 Or52l1 Or8i2 Ostc Ovca2 P2rx6 Pabpc4 Padi2
Pank2 Pappa2 Pate2 Pbk Pcbd1 Pcolce2 Pdc Pdgfd Pdk4 Peli3 Pex6 Pi4k2b Pik3r4 Pkd2l2 Pknox1 Pla1a Plce1 Pld5 Plekha1 Pnp Poc1b Polr2b Pon3 Ppp4c Ppp4r1
Ppy Prc1 Prpsap2 Prss41 Psmg2 Pstpip2 Ptbp2 Pttg1ip Pwp1 Rab13 Rassf8 Rassf9 Rbbp6 Rbp3 Rcbtb2 Reep4 Rfx6 Rgs9bp Rhoc Ric8b Riok2 Rnf216 Sall4 Samhd1 Sardh
Sbno2 Scpep1 Sema7a Sephs1 Serp1 Sertad4 Sfr1 Slc1a7 Slc24a4 Slc25a15 Slc25a38 Slc30a10 Slc33a2 Slc34a1 Slc35a3 Slc36a4 Slc39a12 Slc5a8 Slc6a4 Stoml2 Ston2 Styxl1 Suv39h2 Sycp2 Tacr3
Taf4b Tas2r142-ps5 TAS2R60 Tasp1 Tcf23 Tcf7l1 Tchp Teddm1a Telo2 Tex11 Tfap4 Tm4sf20 Tmcc3 Tmem186 Tmem215 Tmem219 Tmem231 Tmem53 Tnfsf13b Tnfsf14 Trex1 Trim50 Trim9 Trnt1 Trpm5
Tspan7 Tstd2 Ttc16 Ttll12 Ufc1 Ugt2a3 Uqcrc2 Usp39 Usp42 Vars1 Vcl Vps4b Wdr25 Wdr55 Zbp1 Zbtb5 Zfand2a Zfand2b Zfand5 Zfhx3 Zfp263 Zfp800 ZNF205 Znrf4 Zswim5
